Gene list: ETV4 (mouse)
Organism: Mus musculus
Source: Enrichr library TRANSFAC and JASPAR PWMs
Set type: genes with a predicted binding motif of a transcription factor near the promoter
Resource: http://jaspar.genereg.net/html/DOWNLOAD/

Genes (1772):
0610030E20Rik, 1110004F10Rik, Septin12, 1700001F09Rik, 1700009N14Rik, 1700012B07Rik, 2510039O18Rik, 2610528J11Rik, 4930433I11Rik, 4930449I24Rik, 4930503E14Rik, 4930550C14Rik, 4930567H17Rik, 4930596D02Rik, 4931414P19Rik, 4933402J07Rik, 4933421I07Rik, 4933436I01Rik, 5031410I06Rik, Aadac, Aadacl4fm1, AB124611, Abca8b, Abca9, Abcc1,
Dcc, Abhd16b, Abr, Abracl, Abtb2, Abtb3, Acaca, Acadl, Acd, Ccr10, Ackr4, Acnat2, Acsbg1, Acsl5, Acss1, Acss3, Adam1a, Adam6b, Adam7, Adam8, Adamts18, Adamts6, Adamts8, Adamtsl1, Adcyap1,
Adgre4, Adgrf1, Adgrf4, Adh6a, Adhfe1, Aebp2, Afap1l2, Aff2, Afg1l, Agbl1, Agbl5, Agtr1a, Agtr2, Ahcyl2, AI597479, Aim2, Ajuba, Akap4, Akap7, Akr1c20, Akr1d1, Akt3, Alas1, Aldh3a1, Aldob,
Aldoc, Alg9, Alpk1, Alpl, Als2, Ambn, Amer1, Amigo1, Ammecr1l, Amtn, Amy1, Ang5, Angel2, Angpt1, Angpt2, Ang3, Ankra2, Anks1b, Anln, Anxa10, Ap2b1, Ap4b1, Apcdd1, Apex2, Aph1a,
Apmap, Aqp4, Araf, Arfgap3, Arfgef1, Arhgap22, Arhgap25, Arhgap32, Arhgdib, Arhgef38, Arhgef7, Arid3c, Arid4b, Arl13b, Arl14epl, Arl9, Armc3, Armc7, Arsg, Asb11, Asnsd1, Asphd1, Asphd2, Atf7ip, Atic,
Atm, Atp12a, Atp6v0e2, Atp6v1g3, Atxn7l3b, AW209491, AW551984, B3galt2, B3gat2, B4galnt2, B4galt5, Baalc, Baiap2, Bbip1, BC021785, BC026439, BC028528, BC030500, BC048562, BC048671, BC049635, BC049730, BC051070, BC051665, BC089597,
BC094916, Bcl6, Bcl6b, Bcl9, Bdnf, Bdp1, Bet1, Bgn, Bkgd, Bmp5, Bmx, Bnip2, Boc, Bpi, Brca1, Brd10, Bst1, Bsx, Btbd2, Btbd3, Btbd7, Btn2a2, C130074G19Rik, C1qtnf5, C1qtnf7,
C1rb, C2, C2cd5, C5ar2, C6, C86695, C9orf72, Cab39l, Cabcoco1, Cabs1, Cacnb4, Calcr, Calcrl, Calhm6, Calu, Capn10, Capn12, Capn3, Capn6, Card6, Cask, Casp1, Catsperg2, Cbx5, Ccdc120,
Ccdc121rt2, Ccdc28b, Ccdc93, Cckar, Ccl11, Ccl2, Ccnd2, Ccr2, Ccr3, Cct3, Cct6a, Cd109, Cd180, Cd1d1, Cd200r3, Cd300a, Cd34, Cd40, Cd5l, Cd6, Cd96, Cda, Cdc26, Cdh19, Cdhr1,
Cdk7, Cdkn1b, Cdv3, Cebpg, Cep170, Cep290, Cep43, Cep63, Cep85l, Cept1, Cer1, Ces1g, Cetn1, Cfap206, Cfap276, Cfap300, Cfap91, Cfap97, Cflar, Cftr, Chac2, Chd1, Chd3, Chek2, Chia1,
Chil4, Chl1, Chmp5, Chrm1, Chrm3, Cipc, Cish, Clca2, Cldn17, Cldn20, Cldn34b1, Cldn34b3, Clec1b, Clec4b1, Clec4b2, Clec4d, Clec4e, Clec9a, Clip4, Clock, Cltrn, Cmtm3, Cnksr3, Cnot3, Cnot6,
Cnrip1, Cntnap2, Cntnap4, Col10a1, Col13a1, Col19a1, Col25a1, Col3a1, Col6a5, Col7a1, Colec10, Comt, Cops6, Coq4, Cox17, Cox7a2l, Cp, Cpeb4, Cplane2, Cracr2b, Crisp2, Crispld1, Csl, Cspg5, Csrp1,
Cst9, Ct55, Ctbs, Ctdsp2, Ctla2a, Ctnnd1, Ctns, Ctps1, Ctps2, Cts7, Ctsg, Ctsj, Ctsm, Cttnbp2, Ctxn2, Cxcl9, Cxcr1, Cxxc4, Cyb5r4, Cylc2, Cym, Cyp24a1, Cyp2c40, Cyp2c67, Cyp2c68,
Cyp2c69, Cyp2c70, Cyp2d22, Cyp2g1, Cyp3a13, Cyp3a25, Cyp3a59, Cyp4a10, Cyp4a32, Cyp4f14, Cyren, Cysltr2, Dars1, Dcaf12, Dcaf8, Dclre1c, Dcstamp, Dct, Ddc, Ddi1, Ddr1, Ddx3y, Ddx4, Ddx52, Ddx60,
Dedd, Defa17, Defa23, Defa24, Defa3, Defa6, Defb18, Defb33, Degs1l, Dennd2d, Dgka, Dgkq, Dkk2, Dll3, Dmac1, Dmbt1, Dmc1, Dmrtc1a, Dmrtc1c1, Dmrtc1c2, Dnah17, Dnah5, Dnai1, Dnajb13, Dnajc4,
Dnm1l, Dnm3, Dnmt3b, Dpy19l4, Dpysl2, Dpysl3, Dse, Dspp, Dus4l, Dydc1, Dync1li2, Dynlt2b, Dynlt3, Dysf, Dzip1, Ebf1, Ecm2, Ect2l, Edem3, Edn3, Ehd3, Eif2d, Eif4a2, Elapor1, Elf5,
Elp4, Eml4, Enkur, Hlf, Epb42, Epdr1, Ercc1, Erg28, Erich4, Erlin2, Espn, Esr1, Esx1, Etv4, Eva1b, Evi2a, Evi2b, Evl, Exoc6b, Exosc7, F5, F8, Fabp7, Fads2b, Fam107b,
Fam204a, Fam236f, Fam24a, Fam53b, Fam53c, Fan1, Fastkd2, Fbxl22, Fbxo39, Fbxw15, Fcgbp, Fcrl2, Fev, Ffar2, Fgf10, Fgf13, Fgf14, Fgr, Fh1, Fhip2a, Fitm1, Fiz1, Fkbp7, Fkbp9, Fmo3,
Foxd4, Foxo4, Foxp2, Foxp3, Foxq1, Fpr-rs3, Fpr1, Fpr3, Frmpd3, Fsaf1, Fscn3, Fth1, Fxyd6, Fyb1, Fyb2, Fzd7, G6pd2, Gabra2, Gabrb1, Gabrb3, Gal3st3, Galnt10, Gap43, Gapvd1, Garin3,
Gas7, Gatad2b, Gbp11, Gbp5, Gcnt2, Gcnt4, Gcsam, Gde1, Ghitm, Gigyf2, Gja5, Gjb4, Gjc3, Gje1, Glra2, Glrx, Gls, Gm10220, Gm10375, Gm10406, Gm10439, Gm14725, Gm15080, Gm15085, Gm15097,
Gm15107, Gm15127, Gm16387, Gm17019, Gm2663, Gm2897, Gm3696, Gm3867, Gm4535, Gm4787, Gm4861, Gm4894, Gm5464, Gm5886, Gm5901, Gm5938, Gm6812, Gm6985, Gm8267, Gmds, Gmppa, Gmppb, Gmps, Gne, Gng11,
Gngt2, Gp6, Gp9, Gpat3, Gpc3, Gpr101, Gpr174, Gpr34, Gpr82, Gpr83, Grb10, Grb14, Grik1, Gripap1, Grk5, Grm3, Grpel2, Gsdma, Gsdmc2, Gsdmc4, Gsdmcl1, Gtf2b, Gtf2ird2, Gtf3c6, Gtpbp4,
H2ac22, H2ac8, H2al1k, H2al1m, H2al1o, H2al2b, H2al2c, H2bc9, H3c7, H4c2, Hacd1, Hbb-y, Hbp1, Hcar2, Hdac9, Hecw1, Hibadh, Hibch, Hid1, Hirip3, Hkdc1, Hmcn1, Hmgb1-ps7, Hmgcs2, Hnrnpa1l2-ps2,
Hnrnpf, Hoxa2, Hoxa6, Hoxb4, Hoxc6, Hoxd3, Hpgds, Hs3st1, Hsd17b13, Hsd3b4, Hsfy2, Htr1a, Htra4, Hunk, Hyal6, Hydin, Ide, Idnk, Ifi202b, Ifi209, Ifi44, Ifi47, Ifit3, Ifit3b, Ifna16,
Ifng, Ifnk, Ift70b, Igf2bp3, Igsf10, Iigp1, Il11ra1, Il17re, Il18r1, Il18rap, IL1F9, Il1r1, Il1r2, Il1rapl1, Il1rl1, Il20ra, Il33, Il36a, Il36rn, Ildr1, Immp1l, Inhbc, Insyn2b, Ints9, Ipcef1,
Ipo13, Ipo8, Iqcf4, Irak3, Isl1, Itga5, Itga8, Itgb1bp2, Itgb3, Itln1, Itpr2, Izumo3, Jade1, Jhy, Jph2, Jpt1, Katna1, Kbtbd3, Kbtbd8, Kcna6, Kcnc2, Kcne4, Kcnf1, Kcnip4, Kcnj10,
Kcnj12, Kcnj13, Kcnk3, Kcnmb2, Kcnq5, Kcnt2, Kctd14, Kdm2b, Kdm5a, Kif5a, Kif5c, Kitl, Klf5, Klra1, Klra14-ps, Klrb1c, Klrc2, Klrc3, Klrd1, Kplce, Kprp, Krt15, Krt23, Krt6a, Krtap17-1,
Krtap4-13, Krtap4-20, Krtap4-21, Krtap4-23, Krtap4-25, Krtap5-3, Krtap5-5, Krtap6-2, Laptm4b, Larp4b, Lasp1, Lca5, Lepr, Lgals9, LHFP, Lhfpl7, Lig3, Lipe, Lipg, Lipk, Lmbrd2, Lmo2, LOC100502936, LOC100503388, Lpar4,
Lpo, Lpp, Lpxn, Lrfn2, Lrit1, Lrp4, Lrrc19, Lrrc36, Lrrc37, Lrrc3c, Lrrc4c, Lrrc7, Lrrc72, Lrriq1, Lrrn3, Lsg1, Lsm3, Lsm5, Lsr, Ltbp1, Lurap1l, Luzp2, Luzp4, Ly6f, Ly9,
Lyg2, Lyz2, Macc1, Macf1, Magea1, Magea13, Mageb11, Mageb5, Maged1, Malsu1, Maml2, Man2a1, Map2, Map2k6, Map3k15, Map3k20, Map7, Mapk10, Mapk11, Mccc1, Mcee, Mcpt9, Mcrs1, Mcub, Med24,
Megf8, Meig1, Mepe, Hgf, Mettl21a, Mettl21e, Mettl28, Mettl8, Mfrp, Mgam, Mga, Mgat4e, Mgl2, Mgst1, Mid2, Mief1, Minpp1, Mip, Mipep, Mis18a, Mllt10, Mmp14, Mmp7, Mmrn1, Mmut, Mgat1,
Mon1a, Morc2a, Morf4l2, Mr1, Mrgpra1, Mrgpra2a, Mrgpra2b, Mrgpra3, Mrgpra6, Mrgpra9, Mrgprb1, Mrgprb2, Mrgprb4, Mrgprx2, Mrpl44, Mrpl52, Mrps11, Mrps17, Mrtfb, Ms4a4b, Msantd5f10, Msantd5f7, Msantd5f8, Msmb, Msn,
Msr1, Mtch2, Mtif2, Mtmr11, Mtmr2, Mtpn, Mucl1, Mus81, Mvp, Mxi1, Mybl2, Myh1, Myh15, Myh7b, Myl1, Myl2, Myo1e, Naf1, Nans, Nars2, Ncam1, Ncoa4, Ndrg1, Ndufa3, Ndufaf1,
Ndufaf4, Ndufs3, Nedd1, Nek3, Nek9, Nenf, Nfatc1, Nfe2l3, Nfia, Nfkbia, Nfkbid, Nfxl1, Niban1, Nipbl, Nkg7, Nkiras2, Nlgn1, Nlrp14, Nlrp1b, Nlrp9a, Nme2, Nmnat1, Nnt, Noct, Nod1,
Nol8, Nom1, Nop58, Npc1, Npm2, Npsr1, Npy1r, Npy5r, Nr1i2, Nr6a1, Nrg2, Nrxn3, Nsmce1, Nt5c2, Ntf5, Nudt21, Nup42, Nus1, Nxph2, Oaf, Oas1a, Oas2, ODZ1, ODZ3, Ogt,
Ola1, Olfm2, Olfm3, Olfr100, Olfr900, Olr1, Opcml, Or10aa3, Or10ab4, Or10ad1c, Or10ag57, Or10ag59, Or10al6, Or10c1, Or10d1, Or10j2, Or10n1, Or10q1, Or10q1b, Or10w1, Or11g2, Or11g24, Or11g25, Or11g27, Or11g7,
Or12d15, Or12d2, Or12e13, Or12e7, Or12k5, Or13a26, Or13ae2, Or13p4, Or14a260, Or1e1, Or1e16, Or1e35, Or1i2, Or1j1, Or1j10, Or1j15, Or1j17, Or1j21, Or1n1, Or1o3, Or1r1, Or1x2, Or2ag13, Or2ag15, Or2ah1,
Or2aj4, Or2aj5, Or2ak5, Or2ak7, Or2at4, Or2av9, Or2b28, Or2b2b, Or2g25, Or2g7, Or2h1b, Or2h2c, Or2m12, Or2v1, Or2v2, Or2w6, Or2y1d, Or3a1b, Or3a1c, Or4a67, Or4a69, Or4a73, Or4b1c, Or4c1, Or4c103,
Or4c112, Or4c118, Or4c29, Or4c3, Or4c3d, Or4c52, Or4d11, Or4d2, Or4f14d, Or4f47, Or4f54, Or4f6, Or4f62, Or4g16, Or4k36, Or4k37, Or4k41, Or4k52, Or4k77, Or4q3, Or4x13, Or4x6, Or51a24, Or51a39, Or51a43,
Or51a5, Or51a7, Or51ab3, Or51ac3, Or51f1, Or51f5, Or51g1, Or51g2, Or51i1, Or52a24, Or52ab7, Or52ae9, Or52d3, Or52e2, Or52h9, Or52i2, Or52n5, Or52p2, Or52r1, Or55b3, Or56a4, Or5ac23, Or5ac24, Or5ae1, Or5ak22,
Or5ak25, Or5al6, Or5aq1, Or5aq7, Or5b111, Or5b112, Or5b116, Or5b117, Or5b118, Or5b121, Or5b123, Or5b24, Or5b95, Or5b96, Or5d36, Or5h19, Or5h23, Or5h26, Or5k3, Or5l13, Or5l14, Or5m10b, Or5o1, Or5p66, Or5p68,
Or5p70, Or5p76, Or5t18, Or5t5, Or5v1b, Or5w17, Or5w22, Or6c1b, Or6c208, Or6c209, Or6c211, Or6c212, Or6c216, Or6c3, Or6c6, Or6c69, Or6c69b, Or6c69c, Or6c6c, Or6c74, Or6c76b, Or6d15, Or6n1, Or7a36, Or7c74,
Or7g17, Or7g18, Or7g22, Or7h8, Or8b1c, Or8b1d, Or8b38, Or8b4, Or8b42, Or8b48, Or8b51, Or8b52, Or8b53, Or8b55, Or8b57, Or8c11, Or8c9, Or8d1, Or8d6, Or8g17, Or8g18, Or8g19, Or8g36, Or8h7, Or8h8,
Or8k1, Or8s10, Or8u10, Or8u3, Or9a4, Or9g4b, Or9i1b, Osbpl9, Oscar, Otp, Ott, Otx1, Ovch2, Oxct2a, Oxct2b, Oxr1, P2rx7, P2ry1, P2ry10, P2ry10b, P2ry12, Padi1, Paip2b, Pak3, Pak6,
Palmd, Papln, Pard3b, Pard6a, Parl, Parp8, Pate10, Pate11, Pate12, Pate3, Pate4, Pate5, Pate8, Pcdh12, Pcdhb12, Pcdhb15, Pcdhb18, Pcdhb19, Pcdhb2, Pcdhb22, Pcdhb3, Pcdhb7, Pcdhga5, Pcdhgb2, Pcdhgb4,
Pcdhgb6, Pcdhgb8, Pcnx2, Pdap1, Pdc, Pdcd6, Pde6c, Pde7b, Pdgfra, Pdlim5, Pdzd9, Pdzk1ip1, Pea15a, Pebp4, Peg10, Per1, Pex39, Pfkfb1, Pfkl, Pfkp, Pgr15l, Phactr1, Phactr2, Phactr3, Phf21b,
Phf8, Phip, Phkg2, Phlda1, Pign, Pik3c2g, Pik3cg, Pik3r5, Pilrb1, Pilrb2, Pim1, Pip4p2, Pip5k1a, Pitx2, Piwil1, Pkd2l1, Pkhd1, Pklr, Pkp4, Pla2g4d, Plac8, Plce1, Plekha5, Plin1, Plin3,
Plod2, Plp1, Plpp2, Plscr1, Plscr1l1, Plscr2, Plxnd1, Pnma3, Pnpo, Poll, Polr2a, Pon3, Pou2f1, Pou4f1, Pou4f2, Ppara, Ppargc1a, Ppcdc, Ppip5k1, Ppp1r3a, Ppp2r3c, Ppp4r3c1, Pram1, Pramel16, Pramel3c,
Pramel3d, Pramel3e, Prdm10, Prdx2, Prelp, Prepl, Prickle1, Prkacb, Prkar2b, Prkce, Prkcg, Prl, Prl3d1, Prl5a1, Prl6a1, Prl8a2, Prlr, Prmt5, Pros1, Prr11, Prrg2, Prrg3, Prss2, Try4, Prss3b,
Prss54, Prxl2b, Psd3, Psg25, Psg29, Psma3, Psmb1, Psmg3, Pspc1, Ptafr, Ptchd3, Pter, Ptgdr, Ptgir, Pthlh, Ptpn9, Ptprr, Ptprv, Pts, Pwwp4c, Pwwp4d, Pym1, Pzp2, Qpctl, Qtgal,
Rab29, Rab2b, Rab5c, Rabif, Rad1, Rad51ap2, Rai14, Ralyl, Ramacl, Ranbp2, Rapgef2, Raph1, Rarres2, Rasa2, Rasa3, Rasgrp3, Rasip1, Rbfox1, Rbl1, Rbm33, Rbm48, Rbms1, Rbmx, Rcc1, Rdh13,
Rdx, Reg1, Relt, Resp18, Rfc2, Rfx3, Rgs18, Rgs9, Rhobtb1, Rhoj, Rhox2a, Rhox2b, Rhox2c, Rhox2f, Ribc1, Rictor, Rin2, Riok1, Rnase9, Rnf135, Rnf150, Rnf17, Snurf, Rnf41, Rnf6,
Rnps1, Rogdi, Ropn1l, Rora, Rpgrip1, Rpl24, Rpp40, Rps16, Rps17, Rps5, Rpusd2, Rpusd4, Rsl1, Rsph14, Rtcb, Rtel1, Rtl1, Runx1, Runx2, Rwdd2b, Rxfp3, S100a16, S100a7l2, S100a9, S100b,
Saa2, Saa3, Sat1, Satl1, Scara3, Cd36, Scfd1, Scgb2b24, Scgb3a1, Scgb3a2, Scimp, Scn2a, Scpppq1, Sdad1, Sdcbp2, Sec61a2, Sectm1a, Sel1l, Sel1l3, Sele, Selenop, Selenow, Sell, Sema3d, Sema4a,
Sepsecs, Serf2, Serpina3f, Serpina3g, Serpina3n, Serpinb10, Serpinb12, Serpinb1c, Serpinb6d, Serpinb9c, Sesn1, Setx, Sez6l2, Sfrp4, Sft2d3, Sfxn4, Sgcd, Sgk1, Sgpp2, Sh3bgrl, Sh3bgrl2, Sh3bp5l, Sh3rf2, Shc1, Shc3,
Shisa3, Shoc2, Siglec1, SIGLEC5, Sike1, Skint7, Skp2, Slamf1, Slamf7, Slc12a6, Slc14a2, Slc15a2, Slc16a7, Slc19a3, Slc22a13, Slc23a4, Gda, Slc25a18, Slc25a2, Slc2a9, Slc30a6, Slc35b1, Slc36a2, Slc38a9, Slc39a2,
Slc45a3, Slc4a4, Slc6a14, Slco1a4, Slco1c1, Slco6d1, Slfn14, Slfn9, Slfnl1, Slit3, Slitrk2, Slmap, Smarcad1, Smarcal1, Smarcb1, Smarcd2, Smarce1, Smco1, Smn1, Smndc1, Smpd3, Smpdl3a, Smtnl1, Snrpd2, Snx24,
Acat2, Socs2, Sox18, Sox6, Spaca9, Spag1, Spag16, Spam1, Spata3, Spata31d1b, Spata46, Spata6, Speer2, Speer3, Speer4d, Spef1l, Sphk1, Spink1, Spink5, Spint5, Spmip7, Spopl, Sprr1a, Spta1, Sptbn1,
Spty2d1, Srp54c, Srpk2, Srpx2, Srrm1, Srsf12, Ssb, Ssbp1, Ssbp4, Sstr1, Ssxb13, Ssxb14, Ssxb15, St13, St3gal6, St6gal1, St6galnac6, Stard4, Stfa3, Stox2, Strbp, Strip1, Stxbp4, Stxbp5l, Sucnr1,
Sugct, Sult2a4, Sult3a2, Sult6b1, Supt6, Svs5, Svs6, Synrg, Taar3, Taar7b, Tab3, Taf13, Tank, Taok2, Tas1r2, Tas2r105, Tas2r110, Tas2r123, Tas2r140, Tas2r144, Tbcc, Tbcel, Tbl3, Tbrg4, Tbxas1,
Tcap, Tceal8, Tcf15, Tchp, Tcirg1, Tcl1, Tdpoz1, Tdpoz8, Tdpoz9, Tectb, Tef, Tet2, Tex10, Tex38, Tex46, Tex56, Tfap2b, Tfec, Tgif1, Tgm5, Thnsl1, Timp3, Tlcd3b, Tll1, Tlr11,
Tlr2, Tlr8, Tmc4, Tmed11, Tmem126a, Tmem128, Tmem138, Tmem141, Tmem154, Tmem161b, Tmem164, Tmem168, Tmem196, Tmem204, Tmem236, Tmem245, Tmem253, Tmem33, Tmem35b, Tmem52b, Tmem87b, Tmem92, Tmie, Tmprss11f, Tmprss11g,
Tmprss3, Tmsb10, Tmtc3, Tnfaip3, Tnfrsf26, Tnfsf11, Tnfsf14, Tnip1, Tom1l1, Tomm20, Top3a, Tpgs2, Tra2b, Trem2, Treml1, Trim13, Trim2, Trim21, Trim34a, Trim36, Trim58, Trmt2b, Trnp1, Trpa1, Trpc2,
Trpc7, Tsc22d3, Tsfm, Tsga10, Tsga13, Tspan1, Tspan8, Tspo2, Tspyl2, Tspyl4, Tssc4, Tstd2, Ttc24, Ttc29, Ttc32, Ttc36, Ttn, Ttpa, Tuba1a, Txndc2, Txnrd3, Tyr, Uba1y, Uba2, Uba6,
Ubac2, Ube2e1, Ube4b, Ugt2b36, Upb1, Usp17la, Usp17lc, Usp17ld, Usp2, Usp26, Usp3, Usp39, Utp3, Uxs1, Vamp1, Vegfc, Vmn1r103, Vmn1r111, Vmn1r118, Vmn1r128, Vmn1r131, Vmn1r138, Vmn1r151, Vmn1r166, Vmn1r169,
Vmn1r170, Vmn1r171, Vmn1r175, Vmn1r176, Vmn1r183, Vmn1r193, Vmn1r195, Vmn1r2, Vmn1r20, Vmn1r201, Vmn1r204, Vmn1r215, Vmn1r223, Vmn1r231, Vmn1r238, Vmn1r242, Vmn1r252, Vmn1r257, Vmn1r3, Vmn1r41, Vmn1r44, Vmn1r53, Vmn1r68, Vmn1r71, Vmn1r73,
Vmn1r74, Vmn1r76, Vmn1r79, Vmn1r80, Vmn1r82, Vmn2r10, Vmn2r100, Vmn2r103, Vmn2r105, Vmn2r107, Vmn2r109, Vmn2r111, Vmn2r112, Vmn2r114, Vmn2r117, Vmn2r121, Vmn2r14, Vmn2r16, Vmn2r2, Vmn2r23, Vmn2r24, Vmn2r27, Vmn2r29, Vmn2r30, Vmn2r31,
Vmn2r32, Vmn2r33, Vmn2r34, Vmn2r35, Vmn2r36, Vmn2r38, Vmn2r39, Vmn2r40, Vmn2r41, Vmn2r43, Vmn2r45, Vmn2r46, Vmn2r47, Vmn2r48, Vmn2r49, Vmn2r5, Vmn2r50, Vmn2r60, Vmn2r66, Vmn2r67, Vmn2r70, Vmn2r73, Vmn2r79, Vmn2r91, Vmn2r92,
Vmn2r98, Vmn2r99, Vps50, Vrk3, Vsig2, Vstm5, Vta1, Vwa5b1, Wbp1l, Wdr43, Wdr91, Wfdc12, Wfdc15b, Wfs1, Wls, Wmp, Wnt8a, Xkr8, Ylpm1, Yy2, Zap70, Zar1, Zbtb11, Zbtb6, Zc3h11d,
Zc3h6, Zcchc18, Zeb2, Zfat, Zfp128, Zfp219, Zfp260, Zfp263, Zfp266, Zfp275, Zfp286, Zfp287, Zfp420, Zfp456, Zfp488, Zfp521, Zfp524, Zfp57, Zfp58, Zfp595, Zfp668, Zfp677, Zfp68, Zfp747l1, Zfp772,
Zfp799, Zfp811, Zfp820, Zfp827, Zfp866, Zfp91, Zfp945, Zfp946, Zfp947, Zfp984, Zic1, Zkscan7, Zmym4, Zmynd12, Zp3, Zp3r, Zranb1, Zscan18, Zscan25, Zup1, Zwint
